Gene-disease associations from all sources, text mining included, DisGeNET
Organism: Homo sapiens

Aplasia/Hypoplasia of the diaphragm: GATA6, ZFPM2
Aplasia/Hypoplasia of the distal phalanges of the toes: GPC4, ROR2, NOG, RIPK4
Aplasia/Hypoplasia of the distal phalanx of the hallux: HOXD13, PTHLH
Aplasia/Hypoplasia of the external ear: EDN1, GNAI3, PLCB4, OTUD6B
Aplasia/Hypoplasia of the fallopian tube: AR, WNT4
Aplasia/Hypoplasia of the fibula: BMPR1B, FLNB, SHOX, WNT7A, GDF5
Aplasia/Hypoplasia of the frontal sinuses: ALX1, SIX2
Aplasia/Hypoplasia of the gallbladder: GATA6
Aplasia/Hypoplasia of the hallux: FIG4, BHLHA9
Aplasia/Hypoplasia of the lens: NDP, XYLT2
Aplasia/Hypoplasia of the middle phalanges of the toes: NOG, RAB23
Aplasia/Hypoplasia of the middle phalanx of the 2nd finger: BMP2, BMPR1B, MYCN, GDF5, BHLHA9
Aplasia/Hypoplasia of the middle phalanx of the 5th finger: BMP2, BMPR1B, MYCN, GDF5, BHLHA9
Aplasia/Hypoplasia of the nasal bone: SLC25A24
Aplasia/Hypoplasia of the optic nerve: PRPS1
Aplasia/Hypoplasia of the pancreas: HNF4A, RARB, HNF1B, STRA6, PTF1A
Aplasia/Hypoplasia of the phalanges of the 2nd toe: TBC1D24
Aplasia/Hypoplasia of the phalanges of the hallux: ACVR1
Aplasia/Hypoplasia of the phalanges of the hand: WNT7A, TP63, PIGL, FRAS1
Aplasia/Hypoplasia of the phalanges of the toes: WNT7A, TP63, PIGL
Aplasia/Hypoplasia of the pubic bone: WNT7A, SETBP1
Aplasia/Hypoplasia of the ribs: KMT2A, SMC1A, ERMARD
Aplasia/Hypoplasia of the sacrum: MNX1, WNT7A, FUZ, VANGL1
Aplasia/Hypoplasia of the scapulae: FIG4, VAC14
Aplasia/Hypoplasia of the sternum: FRAS1
Aplasia/Hypoplasia of the tarsal bones: WNT7A
Aplasia/Hypoplasia of the testes: WRN
Aplasia/Hypoplasia of the tibia: TCTN3, ZSWIM6, BHLHA9
Aplasia/Hypoplasia of the vagina: GLI3
Aplasia/Hypoplastia of the eccrine sweat glands: EDA, LMNA, ZMPSTE24
Aplasia/hypoplasia of the 1st metatarsal: FIG4, VAC14
Aplasia/hypoplasia of the extremities: FGFR3, NSDHL, CREB3L1, GLI2
Aplasia/hypoplasia of the femur: PLOD2, WNT7A, RNU4ATAC
Aplasia/hypoplasia of the humerus: ATP7A, RBM8A
Aplasia/hypoplasia of the proximal phalanx of the 5th toe: ALG8
Aplastic pubic bones: WNT7A
Aplastic/hypoplastic lacrimal glands: SLC25A24
Apnea in the newborn: SLC6A5
Apnea, Postanesthetic: BCHE
Apocrine adenocarcinoma: ERBB2
